Organism: Caenorhabditis elegans
Source: Alliance of Genome Resources curated wild-type expression

Genes expressed here (16):
- ced-7 (ABC transporter ced-7;ABC transporter domain-containing protein): (Nematoda Life Stage, immunohistochemistry) PMID:9635425
- cog-1 (Homeobox domain-containing protein): (Nematoda Life Stage, in situ reporter) PMID:12482710
- daf-14 (Smad-related protein daf-14): (Nematoda Life Stage, in situ reporter) PMID:10625546
- daf-6 (SSD domain-containing protein): (Nematoda Life Stage, in situ reporter) PMID:15935778
- igcm-1 (B-cell receptor CD22-like): (Nematoda Life Stage, in situ reporter) PMID:19341471
- inx-13 (Innexin): (Nematoda Life Stage, in situ reporter) PMID:19621339
- inx-9 (Innexin): (Nematoda Life Stage, in situ reporter) PMID:19621339
- nas-11 (Zinc metalloproteinase nas-11): (Nematoda Life Stage, in situ reporter) PMID:20109220
- nas-31 (Zinc metalloproteinase nas-31): (Nematoda Life Stage, in situ reporter) PMID:20109220
- sma-1 (Spectrin beta chain): (adult Ce, expression assay) PMID:38670103
- toh-1 (Zinc metalloproteinase nas-26): (Nematoda Life Stage, in situ reporter) PMID:20109220
- trak-1 (HAP1 N-terminal domain-containing protein): (Nematoda Life Stage, in situ reporter) PMID:18592415
- unc-71 (Disintegrin and metalloproteinase domain-containing protein unc-71): (Nematoda Life Stage, immunohistochemistry) PMID:8970152
- unc-73 (CRAL-TRIO domain-containing protein;DH domain-containing protein;Rho guanine nucleotide exchange factor 26;Triple functional domain protein): (Nematoda Life Stage, in situ reporter) PMID:9529254
- unc-9 (Innexin;Innexin unc-9): (Nematoda Life Stage, in situ reporter) PMID:19621339
- ztf-16 (Zinc finger protein ztf-16): (Nematoda Life Stage, in situ reporter) PMID:22298710

Structure: PHshL
Phasmid sheath
Identifier: WBbt:0004116
Parent terms: is a phasmid sheath cell; part of lumbar ganglion left; part of phasmid left sensillum
